Gene set: Polymicrogyria
Species: Homo sapiens
Database: Harmonizome dataset DisGeNET Gene-Disease Associations
Description: A congenital abnormality of the cerebral hemisphere characterized by an excessive number of small gyri (convolutions) on the surface of the brain. (Human Phenotype Ontology, HP_0002126)
Link: https://www.disgenet.org/browser/0/1/0/C0266464
Set type: disease
Association: gene-disease associations curated from genetic association studies
Measurement: genetic association by data aggregation from genome-wide association and other genetic association studies

Genes (197):
RSRC1, ATP6V1E1, EHMT1, PMP22, PHGDH, MED23, PIBF1, PRSS12, TUBB3, PEX3, SCN1A, AKT1, ZC3H14, DCPS, C2CD3, KDM5B, RXYLT1, IGF1, ARX, SARS1, KIF5C, LAMC3, PEX19, CRADD, NSDHL,
PIK3CG, USP18, PEX10, TUBB, PEX14, MTOR, GRIK2, EOMES, POLR3A, SEPTIN5, NSUN2, PEX5, MECP2, PEX11B, COL3A1, GFM1, KATNIP, FMN2, TMEM237, PIK3CA, TMTC3, PIK3CB, WASHC4, ZNHIT3, GMPPB,
FLNA, PI4KA, WT1, LAMA2, COL4A1, SRPX2, B3GALNT2, HYLS1, INPP5E, PSAT1, PEX16, KLHL15, ACTG1, TH, FKRP, FGD1, ATN1, DAG1, CEP104, TP53RK, ACTB, NHEJ1, TUBB4A, SON, TBC1D24,
PDHA1, ATP1A2, EML1, GPHN, LARGE1, CC2D1A, TUBA1B, CTSB, ARL3, NEDD4L, TCTN1, POMT1, TUBA8, PAX6, POMGNT1, FH, KIFBP, AKT3, OCLN, CRPPA, DYNC1H1, BORCS5, SHC2, LAGE3, PLAUR,
CCND2, B3GNT1, CSPP1, ARHGAP31, PEX6, RPGRIP1L, AHI1, ATP6V0A2, KIAA0586, HSD17B4, TRRAP, POMGNT2, FBXO31, PEX13, PEX2, MPL, TUFM, DHCR24, SF3B4, PIK3CD, ENG, COL18A1, TUBA1A, MED25, LINS1,
RECQL4, BMPER, MKS1, ARL13B, TUSC3, CEP41, RTTN, PRICKLE1, PEX1, KATNB1, ATP6V1A, FKTN, CRBN, MAP1B, ERCC1, ITSN1, PTEN, ARMC9, TCTN2, IBA57, SLC45A1, POMT2, ERMARD, CCDC88A, DDX3X,
FIG4, POMK, MN1, PIGC, WDR62, HNMT, CPT2, AIMP1, LMAN2L, CPLANE1, EDC3, NPHP1, FRRS1L, B9D1, RAB18, ST3GAL3, PEX26, SNAP29, FERRY3, CEP120, PEX12, DOCK6, TMEM67, MBOAT7, RAC1,
SCN3A, PIK3R2, ADGRG1, GPSM2, GNB1, SRD5A3, GRIN1, RAB3GAP2, DISC1, PGAP1, POLR3B, TUBB2B, ADAMTS4, TECR, WARS2, NDST1, EZR, TRAPPC9, MAN1B1, METTL23, TNIK, CLIP1
